GTEx Blood 20-29 vs 30-39
Homo sapiens, Enrichr library GTEx Aging Signatures 2021

Set type: genes differentially expressed between older and younger samples
Resource: https://gtexportal.org/

Up-regulated or higher (250):
AQP10, RN7SL381P, TRHDE, NFE2, GNLY, F2R, LINC00987, KDM5D, DNAH3, LOC100506688, PPP2R2B, SH2D1B, PTGDS, DEFA3, FCGR1BP, TKTL1, DEFA5, OR9A4, FTH1P22, NKG7, PNLIP, CD160, ACVR1C, PNLIPRP2, SACK1A-AS1,
CFHR2, SAMD3, MMP8, SELENBP1, CASC8, PDZK1IP1, SPOCD1, CABP5, LGR6, HEATR9, PROK2, UICLM, ALAS2, TTC16, LRFN2, PF4, GOLGA8O, LINC00534, PYHIN1, FASLG, SAA2, LY6G6F, CHRM3-AS2, TWIST2, GCSAML,
AREG, CSF3R, MLC1, GAS2L1, F2RL2, CFTR, MIPOL1, CD40LG, LINC00472, LINC00298, KIR3DX1, KIR2DS4, EGF, CEP112, ADGRG1, PAH, SORCS3, TREML4, GPR27, KIR2DP1, BEND2, F9, LINGO2, GZMK, PTGDR,
SERPINA10, BEND7, KCNT2, OR2W3, KLRD1, NHS, USP32P2, DPEP1, CTSW, DMTN, OR51G2, NEXN-AS1, ZNF683, SULT1A1, FGA, AKR1E2, KIR2DL1, ITGA9-AS1, ADAMTS10, FABP1, WDR86-AS1, FGL1, PF4V1, RN7SL105P, CYP2E1,
SIGLEC11, CLDN18, KIR3DL2, PVALB, RNF128, CX3CR1, FPR1, FCN1, GZMB, OXGR1, TRPC3, MYO16, TAFA1, CLEC2L, S1PR5, RGMB-AS1, KLHDC8A, IL7R, CEACAM8, TREML1, GZMM, CD247, CHST8, RN7SL368P, RGS18,
CYP4F29P, GPRC5D, REG1A, LOC100422497, KIR2DL3, NXF3, HAGLR, FGB, NUPR2, FCGR3B, CLIC3, ABCA13, RNASE2, LGALS9B, SLED1, GP9, CRP, HTR1F, SPINK1, KIR3DL1, LINC00261, AGR3, LOC101928932, UGT2B4, CXCR1,
ERVW-1, HCAR2, BOK, TLR3, ARL4C, FAM153A, RPL12P7, KLRC3, P2RY2, CIMAP2, CLEC10A, MPIG6B, NCAM1, PRSS23, GATA1, ANXA8, RNASE3, GZMH, SNCA, HBA1, NLRP7, CRISP2, OLFML2B, MATK, MYZAP,
ANKRD20A11P, DPYS, GZMA, TACR2, FGFBP2, KIR2DL4, TRAT1, HBA2, FGG, SFTPD, MAT1A, KLRF1, C9, CFAP77, AHSP, ASGR2, HOXB5, DDX11L10, HBB, PRF1, FCRL6, CPA3, CD300E, B3GAT1, RANBP17,
KLRC1, TM4SF19, FIGN, SLC4A1, NCR1, MS4A3, PRSS1, ITGA2B, DGKK, TRIM58, IFNG, LINC01291, PCK1, LCN2, PDZD4, AKR1C7P, ZMAT4, LOC101928834, H2BC18, CD5, PRSS57, TGFBR3, LAIR2, LINC01730, CGA,
ANKRD55, KLRB1, PPBP, LOC100134391, ADGRG3, MMP26, ST8SIA6, LGALS12, MMP23B, HBQ1, DTHD1, LINC01954, STAB1, NMUR1, LIM2, CLEC4F, HBD, GREM2, OSM, SDR16C5, CTSG, FCAR, HOXD8, TUBB1, LINC00402

Down-regulated or lower (250):
CLLU1-AS1, NEURL3, NEUROG2, SPMIP6, SPAG6, JAM2, LINC02345, CD164L2, IL1A, LRRC37A6P, GRM4, RASAL1, MTDHP4, PFDN4, DLX2, ITGB8, PRKAG3, FFAR1, TNKS2-DT, PGLYRP4, PART1, CELF3, RNU4-2, RLN1, TAS2R4,
SLC45A2, GJC1, GRPR, CACNG6, EGOT, DAAM2-AS1, GHET1, STAC2, RB1-DT, TAGLN3, EEF1A1P35, KRT77, CYP21A2, RPL34P27, NTN1, CEACAM22P, ADORA1, USP32P1, DCLK3, ROBO1, LCT-AS1, NIPAL1, SYCP2L, ENOX1, KCND2,
FAM170B, TGM5, HLA-DQB2, ZNF334, CTNNA2, WFDC2, GTSF1, MCHR1, SEMA7A, RPS13P8, NKAIN4, AICDA, CASKIN1, SLC44A5, FSCN1, LOC105370401, JPH4, ZSCAN23, MIR155HG, SAG, CSRP2, LOC157273, LOC101927727, TUBB2B, TRIM71,
CCL22, BHLHE22, DLGAP1-AS3, PLP1, PDLIM4, KCNN1, EIF2S3B, LOC728485, LOC105274304, FOXD4, OR13A1, VPS37D, MMP7, LINC00158, NETO1-DT, BIRC7, RND2, CABP1, PLA1A, NOS2, SYCE3, MB, LOC107986163, OPALIN, ADAM21,
GSTM1, LSMEM2, CRTAC1, MYL3, AGBL5-AS1, ELAVL3, XXYLT1-AS2, CHRNA5, H3P13, OXR1-AS1, FABP3, TRIM72, VASH2, MYH6, DHX40P1, KDM4D, ICAM5, FGFR4, FAM174B, LOC100129066, KLK2, ISM2, EFHB, CACNB4, LGSN,
CACNA1B, LSAMP, FGF11, EBI3, TEX13C, USP51, NFATC4, CHST6, GABRB2, DYNC1I2P1, ZFP57, MYO18B, DEPDC4, STOX1, NANOS3, B4GALNT1, SHOX2, LOC102724560, INHBE, RHOV, TNFRSF11B, SLC8A2, SMO, NRCAM, SHISA8,
ISL2, KCNF1, KIAA1549L, SMCO2, LOC100129734, RPS14P1, AGBL1, ASIC1, ZNF492, FGF1, CPNE7, HMSD, CNR1, CD200, SPRR3, SLC12A5, PIN1-DT, TMEFF2, MAFA-AS1, FGF8, LOC105376060, STK33, FZD9, CX3CL1, SCN4B,
HHATL, PMP2, HSPD1P10, LOC102724594, GRIN1, MPPED1, LOC100505664, KCNS1, NKAIN1, GAP43, MAB21L2, ABCG4, GOLT1A, NRN1, MIA, NR2F1-AS1, MSX1, NUF2, ATP1A4, MYH7, PRKCG, GFAP, ANGPTL7, HCRT, PNCK,
LOC107985911, FAM27C, SCARNA13, DLGAP1, SEPTIN12, MYL7, BCAN, MEX3A, ADAM20, CDH22, NRSN2-AS1, HERC2P3, TRIM54, SH2D5, RPL32P27, RPL13P12, TUBAP11, RNU4-1, PRR18, UPB1, MIR3142HG, DTX4, UMODL1, NLGN4X, CR2,
NKX6-3, BFSP2, KIF20A, LRRC26, GLIPR1L2, SOWAHA, SPATC1L, KCNS2, ERICH5, LINC01749, HMX2, RUMY3, DRC10, DAAM2, LRP4, XIRP1, PPFIA4, HNF1B, ZNF114, RPS5P4, EEF1A1P23, DCHS2, GAL3ST1, TSPAN11, STC2
